Organism: Caenorhabditis elegans
Source: WormEnrichr library Phenotypes WormBase 2018
Set type: genes associated with a phenotype

Genes (33):
aos-1, bub-1, cdc-48.1, cdc-48.2, cdc-5L, cyb-2.1, cyb-2.2, cye-1, dli-1, eftu-2, glp-1, hmp-2, klp-16, knl-3, lig-1, lrr-1, mcm-3, mcm-5, mcm-6, mfap-1, ndc-80, pcn-1, pold-1, pri-1, pri-2,
ran-3, rfc-3, rpb-11, rpn-9, ruvb-2, smc-4, wdr-20, Y73B3A.3

Gene set: multiple cytoplasmic cavities early emb WBPhenotype:0001083
